Organism: Homo sapiens
Source: Harmonizome dataset GeneSigDB Published Gene Signatures
Set type: PubMedID
Association: gene-PubMedID associations by PubMedID of publication reporting gene signature
Measurement: association by data aggregation

Genes (114):
GRM5, GABRE, IL2RA, APOE, DAD1, TIMP1, MMP3, IGFBP2, RPL6, CLU, TNK1, DSC2, IGFBP5, VCAN, DSP, NEO1, BMP4, ITGB4, TMSB4X, GSTT1, DDIT3, SSTR2, DLL1, TNF, CD36,
RPS6KA1, FGF4, COL4A2, DPP4, CXCL2, PCSK2, EPHA1, CASP10, NOTCH1, ITGAL, DYNLL1, ACE, EVPL, CD27, EPHB4, APC, RHOD, GPX1, COL8A1, ZYX, PPBP, RASGRF1, RHOB, NMBR, RPSA,
COL1A2, NGFR, DSC1, TNC, HSPA1B, BGN, ADORA1, TIMP2, CHRNA6, ATF4, ACAN, PTGER4, CCL5, COL3A1, MMP2, SOD1, COL6A3, LAMC2, PSME2, CCNB1, RHOC, DDC, FLI1, YBX3, ITGA5,
MMP1, IGFBP4, HTR3A, SUB1, ATF1, ITGB2, COMT, TNFRSF1A, SERPINE1, SPARC, ZFP36L1, P2RX3, ITGA2B, EPHB1, TCF7L2, PSMC3, LAMB1, GSK3A, APP, POLA1, DNASE1L1, RHOQ, HYAL1, HSPB1, GABRP,
JUN, MMP12, DDR1, DBI, PURA, CNBP, IER2, DLG3, CDH1, EFNB2, IL1B, EFCAB13, MMP14, TSC2

Gene list: 14982484-Table3
Study: PMID:14982484
Link: http://genesigdb.org/genesigdb/signaturedetail.jsp?signatureId=14982484-Table3
